Organism: Mus musculus
Source: miEAA, miRBase Seed family mature

microRNAs (1):
mmu-miR-1894-3p

microRNA set: CAAGGGA
